# neural keel

Organism: Danio rerio
Source: FishEnrichr library Phenotype GeneRIF Predicted zscore
Set type: genes predicted for the term from their co-expression with genes already linked to it

Genes (95):
ajuba, alcamb, arf1, barx1, boc, cdh2, cdkn1ca, cdon, cemip2, cers2b, col18a1a, col4a5, col4a6, cxcl12b, cyp26c1, dag1, dla, dld, dlx1a, dlx2a, dlx3b, dlx5a, e2f7, efnb2b, epha4a,
ephb4a, ephb4b, ewsr1a, fbn3, fgf3, fgfr1a, fgfr2, foxc1a, fras1, frem1b, fzd7a, gbx2, gli1, gli2a, gli2b, gpc4, greb1, gsc, hapln1a, her8a, hes1, hey1, hmcn2, hoxb1a, hoxd4a,
id1, igf2bp1, isl2a, jam3b, lama1, lamb1a, lfng, mdka, meis1b, meis3, meox1, myf5, myh10, neurog1, nkx2.7, nog1, notch3, nr2e1, nr2f1a, nrarpa, pard6gb, pcdh18b, plod1a, pou3f2b, ptch2,
qkia, sae1, sec31a, selenoh, serpinh1b, smarca4a, smo, sox5, sox9a, sp9, sulf1, tfap2a, vangl2, wls, wnt5b, yap1, ybx1, zbtb16a, zeb1b, znf503
